Organism: Caenorhabditis elegans
Source: Gene Ontology annotations
Aspect: biological process
Evidence codes: IMP mutant phenotype

Genes annotated directly (3):
- fbxl-1 (F-box/LRR-repeat protein fbxl-1): involved in, IMP PMID:30460068
- pop-1 (Protein pop-1): involved in, IMP PMID:24516405
- inx-16 (Innexin-16): involved in, IMP PMID:17825560

Further genes annotated to more specific terms (4):
- aex-5 (Endoprotease aex-5)
- dec-7
- dsc-1 (Homeobox protein dsc-1)
- rig-6 (Contactin rig-6)

GO term: regulation of defecation rhythm
Any process that modulates the frequency, rate or extent of defecation rhythm.
Identifier: GO:2000746
Synonyms: regulation of defecation cycle; regulation of defecation motor program; regulation of DMP
Parent terms: is a regulation of defecation
Regulates: regulates defecation rhythm
Child terms with annotated genes: negative regulation of defecation rhythm (2); positive regulation of defecation rhythm (2)
